Set: Lipodystrophy
Species: Homo sapiens
Database: Enrichr library DisGeNET
Set type: genes associated with a disease
Resource: https://www.disgenet.org

Genes (112):
- ADIPOQ (adiponectin, C1Q and collagen domain containing)
- ADIPOR1 (adiponectin receptor 1)
- ADIPOR2 (adiponectin receptor 2)
- AGPAT1 (1-acylglycerol-3-phosphate O-acyltransferase 1)
- AGPAT2 (1-acylglycerol-3-phosphate O-acyltransferase 2)
- AGRP (agouti related neuropeptide)
- AKT2 (AKT serine/threonine kinase 2)
- ALB (albumin)
- APOC3 (apolipoprotein C3)
- APOE (apolipoprotein E)
- APRT (adenine phosphoribosyltransferase)
- ARTN (artemin)
- ATP6V0A2 (ATPase H+ transporting V0 subunit a2)
- ATP6V1A (ATPase H+ transporting V1 subunit A)
- ATP6V1E1 (ATPase H+ transporting V1 subunit E1)
- B3GALT6 (beta-1,3-galactosyltransferase 6)
- B4GALT7 (beta-1,4-galactosyltransferase 7)
- BSCL2 (BSCL2 lipid droplet biogenesis associated, seipin)
- CACNA1S (calcium voltage-gated channel subunit alpha1 S)
- CAV1 (caveolin 1)
- CAVIN1 (caveolae associated protein 1)
- CCL2 (C-C motif chemokine ligand 2)
- CCL3 (C-C motif chemokine ligand 3)
- CD38 (CD38 molecule)
- CD59 (CD59 molecule (CD59 blood group))
- CD68 (CD68 molecule)
- CDH23 (cadherin related 23)
- CIDEC (cell death inducing DFFA like effector c)
- CNBP (CCHC-type zinc finger nucleic acid binding protein)
- CRABP2 (cellular retinoic acid binding protein 2)
- CXCL8 (C-X-C motif chemokine ligand 8)
- DAPK3 (death associated protein kinase 3)
- DIO2 (iodothyronine deiodinase 2)
- EBF1 (EBF transcription factor 1)
- EGF (epidermal growth factor)
- EMD (emerin)
- ESR1 (estrogen receptor 1)
- ESR2 (estrogen receptor 2)
- FABP4 (fatty acid binding protein 4)
- FAS (Fas cell surface death receptor)
- FGF19 (fibroblast growth factor 19)
- FGF21 (fibroblast growth factor 21)
- FGFR1 (fibroblast growth factor receptor 1)
- GPC3 (glypican 3)
- GRN (granulin precursor)
- HDAC3 (histone deacetylase 3)
- HFE (homeostatic iron regulator)
- HLA-B (major histocompatibility complex, class I, B)
- HLA-DPB1 (major histocompatibility complex, class II, DP beta 1)
- HNF4A (hepatocyte nuclear factor 4 alpha)
- IGF1R (insulin like growth factor 1 receptor)
- IL18 (interleukin 18)
- IL6 (interleukin 6)
- IL7R (interleukin 7 receptor)
- INS (insulin)
- INSR (insulin receptor)
- KCNJ6 (potassium inwardly rectifying channel subfamily J member 6)
- KRAS (KRas proto-oncogene, GTPase)
- LEP (leptin)
- LEPR (leptin receptor)
- LIPE (lipase E, hormone sensitive type)
- LMF1 (lipase maturation factor 1)
- LMNA (lamin A/C)
- LMNB2 (lamin B2)
- LONP1 (lon peptidase 1, mitochondrial)
- LPIN1 (lipin 1)
- METTL9 (methyltransferase 9, His-X-His N1(pi)-histidine)
- NR0B2 (nuclear receptor subfamily 0 group B member 2)
- NR3C1 (nuclear receptor subfamily 3 group C member 1)
- OTULIN (OTU deubiquitinase with linear linkage specificity)
- PARP2 (poly(ADP-ribose) polymerase 2)
- PCK2 (phosphoenolpyruvate carboxykinase 2, mitochondrial)
- PDAP1 (PDGFA associated protein 1)
- PIK3CA (phosphatidylinositol-4,5-bisphosphate 3-kinase catalytic subunit alpha)
- PIK3CB (phosphatidylinositol-4,5-bisphosphate 3-kinase catalytic subunit beta)
- PIK3CD (phosphatidylinositol-4,5-bisphosphate 3-kinase catalytic subunit delta)
- PIK3CG (phosphatidylinositol-4,5-bisphosphate 3-kinase catalytic subunit gamma)
- PIK3R1 (phosphoinositide-3-kinase regulatory subunit 1)
- PLIN1 (perilipin 1)
- POLD1 (DNA polymerase delta 1, catalytic subunit)
- PPARA (peroxisome proliferator activated receptor alpha)
- PPARG (peroxisome proliferator activated receptor gamma)
- PPP1R3A (protein phosphatase 1 regulatory subunit 3A)
- PSMB8 (proteasome 20S subunit beta 8)
- PTPRC (protein tyrosine phosphatase receptor type C)
- REG3A (regenerating family member 3 alpha)
- REN (renin)
- RETN (resistin)
- RIMS2 (regulating synaptic membrane exocytosis 2)
- RNU1-1 (RNA, U1 small nuclear 1)
- RP9 (RP9 pre-mRNA splicing factor)
- SAT1 (spermidine/spermine N1-acetyltransferase 1)
- SERPINA13P (serpin family A member 13, pseudogene)
- SERPINE1 (serpin family E member 1)
- SLC16A2 (solute carrier family 16 member 2)
- SLC28A1 (solute carrier family 28 member 1)
- SLC28A2 (solute carrier family 28 member 2)
- SLC28A3 (solute carrier family 28 member 3)
- SLC29A1 (solute carrier family 29 member 1 (Augustine blood group))
- SLC29A2 (solute carrier family 29 member 2)
- SPRTN (SprT-like N-terminal domain)
- SREBF1 (sterol regulatory element binding transcription factor 1)
- STAB2 (stabilin 2)
- TAT (tyrosine aminotransferase)
- TNF (tumor necrosis factor)
- TYMS (thymidylate synthetase)
- TYROBP (transmembrane immune signaling adaptor TYROBP)
- USP8 (ubiquitin specific peptidase 8)
- WRN (WRN RecQ like helicase)
- ZBTB7C (zinc finger and BTB domain containing 7C)
- ZGPAT (zinc finger CCCH-type and G-patch domain containing)
- ZMPSTE24 (zinc metallopeptidase STE24)
